Disease: hereditary spastic paraplegia 88
Species: Drosophila melanogaster
Database: Alliance of Genome Resources disease annotations
Description: A hereditary spastic paraplegia characterized by infantile or early childhood onset of lower limb spasticity that slowly progresses with variable severity that has material basis in heterozygous mutation in the KPNA3 gene on chromosome 13q14.2.
Identifier: DOID:0070457
Synonyms: autosomal dominant spastic paraplegia 88; SPG88
Parent terms: is a autosomal dominant disease; is a hereditary spastic paraplegia
Evidence codes: IEA electronic annotation

Associated genes (1):
- Kap-alpha3 (karyopherin alpha3): implicated via orthology, IEA based on KPNA3 (Hsa)
